# signal recognition particle receptor complex

Organism: Bos taurus
Source: Gene Ontology annotations
Aspect: cellular component
Evidence codes: IBA biological aspect of ancestor; IEA electronic annotation

A transmembrane heterodimeric protein located in the membrane of the rough endoplasmic reticulum. Both subunits contain GTPase domains with which signal recognition particle interacts. In the presence of GTP and SRP receptor, SRP is released from the ribosome-nascent chain complex.

Genes annotated directly (2):
- SRPRB (SRP receptor subunit beta): part of, IBA
- SRPRA (SRP receptor subunit alpha): part of, IEA

Identifier: GO:0005785
Synonyms: SR complex
Parent terms: is a membrane protein complex; is a endoplasmic reticulum protein-containing complex; part of rough endoplasmic reticulum membrane
